# MYB70 (AT2G23290) (part 2 of 3)

Organism: Arabidopsis thaliana
Source: AGRIS AtRegNet

DAP-seq targets, PMID 27203113, continued:
AT3G09405, AT3G09410, AT3G09450, AT3G09505, AT3G09550, AT3G09580, AT3G09630, AT3G09975, AT3G09980, AT3G09990, AT3G10030, AT3G10040, AT3G10060, AT3G10090, AT3G10116, AT3G10180, AT3G10185, AT3G10190, AT3G10210, AT3G10250, AT3G10282, AT3G10310, AT3G10350, AT3G10430, AT3G10439,
AT3G10470, AT3G10540, AT3G10815, AT3G10970, AT3G11060, AT3G11100, AT3G11150, AT3G11160, AT3G11180, AT3G11250, AT3G11320, AT3G11402, AT3G11420, AT3G11590, AT3G11591, AT3G11600, AT3G11690, AT3G11760, AT3G11870, AT3G11880, AT3G11930, AT3G11960, AT3G12130, AT3G12170, AT3G12370,
AT3G12410, AT3G12430, AT3G12450, AT3G12460, AT3G12470, AT3G12590, AT3G12710, AT3G12760, AT3G12830, AT3G12900, AT3G12910, AT3G13000, AT3G13020, AT3G13210, AT3G13228, AT3G13229, AT3G13350, AT3G13403, AT3G13410, AT3G13432, AT3G13435, AT3G13480, AT3G13560, AT3G13590, AT3G13650,
AT3G13670, AT3G13677, AT3G13800, AT3G13820, AT3G13857, AT3G13880, AT3G13898, AT3G13940, AT3G13950, AT3G13990, AT3G14205, AT3G14220, AT3G14430, AT3G14431, AT3G14452, AT3G14470, AT3G14520, AT3G14580, AT3G14740, AT3G14820, AT3G14880, AT3G15010, AT3G15040, AT3G15110, AT3G15115,
AT3G15200, AT3G15290, AT3G15310, AT3G15480, AT3G15530, AT3G15548, AT3G15570, AT3G15604, AT3G15680, AT3G15700, AT3G15710, AT3G15720, AT3G15810, AT3G15830, AT3G15860, AT3G15890, AT3G15900, AT3G16175, AT3G16230, AT3G16280, AT3G16350, AT3G16530, AT3G16560, AT3G16680, AT3G16750,
AT3G16800, AT3G16840, AT3G16851, AT3G16940, AT3G16970, AT3G17020, AT3G17050, AT3G17070, AT3G17080, AT3G17100, AT3G17130, AT3G17230, AT3G17350, AT3G17365, AT3G17410, AT3G17430, AT3G17500, AT3G17580, AT3G17620, AT3G17640, AT3G17715, AT3G17800, AT3G17830, AT3G17845, AT3G18020,
AT3G18150, AT3G18180, AT3G18190, AT3G18210, AT3G18250, AT3G18291, AT3G18310, AT3G18350, AT3G18360, AT3G18430, AT3G18450, AT3G18460, AT3G18510, AT3G18530, AT3G18560, AT3G18640, AT3G18720, AT3G18760, AT3G18950, AT3G19020, AT3G19085, AT3G19120, AT3G19230, AT3G19310, AT3G19370,
AT3G19430, AT3G19440, AT3G19500, AT3G19520, AT3G19540, AT3G19615, AT3G19680, AT3G19810, AT3G19890, AT3G19920, AT3G19940, AT3G19970, AT3G20010, AT3G20015, AT3G20155, AT3G20280, AT3G20460, AT3G20590, AT3G20640, AT3G20650, AT3G20705, AT3G20820, AT3G20850, AT3G20898, AT3G20920,
AT3G20975, AT3G20978, AT3G20980, AT3G21000, AT3G21040, AT3G21100, AT3G21295, AT3G21330, AT3G21338, AT3G21380, AT3G21400, AT3G21465, AT3G21480, AT3G21490, AT3G21530, AT3G21620, AT3G21690, AT3G21710, AT3G21770, AT3G21790, AT3G21920, AT3G21933, AT3G22000, AT3G22010, AT3G22030,
AT3G22053, AT3G22057, AT3G22080, AT3G22142, AT3G22180, AT3G22230, AT3G22240, AT3G22250, AT3G22260, AT3G22340, AT3G22345, AT3G22410, AT3G22415, AT3G22421, AT3G22470, AT3G22540, AT3G22560, AT3G22620, AT3G22730, AT3G22800, AT3G22810, AT3G22870, AT3G22910, AT3G22920, AT3G22968,
AT3G22970, AT3G22980, AT3G23080, AT3G23160, AT3G23170, AT3G23200, AT3G23245, AT3G23300, AT3G23310, AT3G23350, AT3G23360, AT3G23390, AT3G23420, AT3G23450, AT3G23460, AT3G23600, AT3G23650, AT3G23840, AT3G23930, AT3G24000, AT3G24020, AT3G24070, AT3G24080, AT3G24210, AT3G24230,
AT3G24420, AT3G24460, AT3G24480, AT3G24490, AT3G24542, AT3G24600, AT3G24610, AT3G24670, AT3G24760, AT3G24840, AT3G24850, AT3G25030, AT3G25150, AT3G25182, AT3G25240, AT3G25410, AT3G25510, AT3G25590, AT3G25600, AT3G25640, AT3G25670, AT3G25700, AT3G25715, AT3G25720, AT3G25795,
AT3G25870, AT3G25880, AT3G25910, AT3G26040, AT3G26050, AT3G26265, AT3G26440, AT3G26445, AT3G26486, AT3G26510, AT3G26530, AT3G26539, AT3G26580, AT3G26590, AT3G26610, AT3G26730, AT3G26747, AT3G26750, AT3G26775, AT3G26805, AT3G26922, AT3G26930, AT3G26934, AT3G26950, AT3G26990,
AT3G27027, AT3G27040, AT3G27095, AT3G27110, AT3G27150, AT3G27180, AT3G27200, AT3G27210, AT3G27220, AT3G27270, AT3G27321, AT3G27325, AT3G27327, AT3G27330, AT3G27350, AT3G27400, AT3G27410, AT3G27420, AT3G27425, AT3G27450, AT3G27520, AT3G27540, AT3G27570, AT3G27630, AT3G27700,
AT3G27809, AT3G27870, AT3G27880, AT3G27950, AT3G28005, AT3G28040, AT3G28157, AT3G28170, AT3G28220, AT3G28260, AT3G28270, AT3G28295, AT3G28310, AT3G28321, AT3G28350, AT3G28370, AT3G28400, AT3G28412, AT3G28440, AT3G28510, AT3G28530, AT3G28540, AT3G28611, AT3G28670, AT3G28690,
AT3G28850, AT3G28880, AT3G28900, AT3G28918, AT3G28923, AT3G28945, AT3G28990, AT3G29033, AT3G29037, AT3G29070, AT3G29110, AT3G29120, AT3G29152, AT3G29156, AT3G29170, AT3G29185, AT3G29260, AT3G29265, AT3G29330, AT3G29431, AT3G29618, AT3G29633, AT3G29680, AT3G29768, AT3G29773,
AT3G29774, AT3G29785, AT3G29787, AT3G29797, AT3G29805, AT3G29970, AT3G30145, AT3G30160, AT3G30170, AT3G30250, AT3G30300, AT3G30335, AT3G30370, AT3G30411, AT3G30415, AT3G30510, AT3G30520, AT3G30570, AT3G30685, AT3G30705, AT3G30712, AT3G30724, AT3G30733, AT3G30745, AT3G30750,
AT3G30834, AT3G30841, AT3G30852, AT3G31005, AT3G31068, AT3G31317, AT3G31365, AT3G31420, AT3G31422, AT3G31440, AT3G31460, AT3G31930, AT3G31970, AT3G32029, AT3G32030, AT3G32035, AT3G32036, AT3G32040, AT3G32043, AT3G32047, AT3G32387, AT3G32389, AT3G32391, AT3G32465, AT3G32910,
AT3G32930, AT3G33055, AT3G33058, AT3G33157, AT3G33225, AT3G33555, AT3G39230, AT3G39935, AT3G41979, AT3G42050, AT3G42148, AT3G42150, AT3G42200, AT3G42280, AT3G42316, AT3G42390, AT3G42472, AT3G42550, AT3G42620, AT3G42660, AT3G42711, AT3G42714, AT3G42725, AT3G42800, AT3G42803,
AT3G42810, AT3G42910, AT3G42950, AT3G42970, AT3G43080, AT3G43110, AT3G43180, AT3G43240, AT3G43315, AT3G43420, AT3G43520, AT3G43540, AT3G43590, AT3G43660, AT3G43670, AT3G43750, AT3G43826, AT3G43832, AT3G43833, AT3G43870, AT3G43880, AT3G43910, AT3G43955, AT3G43970, AT3G44093,
AT3G44100, AT3G44160, AT3G44170, AT3G44190, AT3G44326, AT3G44330, AT3G44370, AT3G44390, AT3G44400, AT3G44440, AT3G44450, AT3G44570, AT3G44590, AT3G44610, AT3G44700, AT3G44705, AT3G44718, AT3G44770, AT3G44793, AT3G44805, AT3G44830, AT3G44840, AT3G44850, AT3G44870, AT3G44955,
AT3G44970, AT3G45050, AT3G45070, AT3G45110, AT3G45120, AT3G45210, AT3G45220, AT3G45230, AT3G45242, AT3G45243, AT3G45260, AT3G45400, AT3G45420, AT3G45470, AT3G45500, AT3G45577, AT3G45620, AT3G45638, AT3G45670, AT3G45680, AT3G45700, AT3G45710, AT3G45720, AT3G45755, AT3G45760,
AT3G45770, AT3G45810, AT3G45830, AT3G46050, AT3G46080, AT3G46086, AT3G46110, AT3G46170, AT3G46206, AT3G46210, AT3G46220, AT3G46270, AT3G46280, AT3G46310, AT3G46320, AT3G46350, AT3G46360, AT3G46370, AT3G46410, AT3G46450, AT3G46600, AT3G46658, AT3G46720, AT3G46770, AT3G46810,
AT3G46850, AT3G46880, AT3G47000, AT3G47030, AT3G47040, AT3G47200, AT3G47240, AT3G47250, AT3G47270, AT3G47330, AT3G47380, AT3G47410, AT3G47490, AT3G47590, AT3G47610, AT3G47630, AT3G47660, AT3G47680, AT3G47800, AT3G47840, AT3G47910, AT3G48120, AT3G48195, AT3G48208, AT3G48235,
AT3G48240, AT3G48344, AT3G48420, AT3G48460, AT3G48510, AT3G48515, AT3G48540, AT3G48550, AT3G48570, AT3G48620, AT3G48650, AT3G48660, AT3G48710, AT3G48840, AT3G48960, AT3G48970, AT3G48980, AT3G49000, AT3G49050, AT3G49051, AT3G49060, AT3G49080, AT3G49140, AT3G49142, AT3G49190,
AT3G49210, AT3G49230, AT3G49270, AT3G49340, AT3G49550, AT3G49610, AT3G49630, AT3G49640, AT3G49650, AT3G49668, AT3G49725, AT3G49744, AT3G49770, AT3G49790, AT3G49810, AT3G49820, AT3G49840, AT3G49900, AT3G49910, AT3G49930, AT3G49950, AT3G49960, AT3G50010, AT3G50030, AT3G50040,
AT3G50120, AT3G50130, AT3G50140, AT3G50150, AT3G50160, AT3G50170, AT3G50180, AT3G50200, AT3G50230, AT3G50350, AT3G50390, AT3G50430, AT3G50505, AT3G50570, AT3G50650, AT3G50651, AT3G50685, AT3G50690, AT3G50695, AT3G50720, AT3G50730, AT3G50780, AT3G50840, AT3G50860, AT3G50880,
AT3G51050, AT3G51090, AT3G51100, AT3G51120, AT3G51135, AT3G51140, AT3G51150, AT3G51210, AT3G51230, AT3G51350, AT3G51360, AT3G51370, AT3G51400, AT3G51440, AT3G51530, AT3G51620, AT3G51660, AT3G51670, AT3G51710, AT3G51720, AT3G51750, AT3G51930, AT3G51990, AT3G52030, AT3G52070,
AT3G52110, AT3G52360, AT3G52460, AT3G52470, AT3G52480, AT3G52500, AT3G52565, AT3G52800, AT3G52870, AT3G52905, AT3G52920, AT3G52980, AT3G52990, AT3G53040, AT3G53190, AT3G53330, AT3G53360, AT3G53380, AT3G53390, AT3G53470, AT3G53490, AT3G53640, AT3G53740, AT3G53890, AT3G53950,
AT3G53960, AT3G53980, AT3G53990, AT3G54000, AT3G54100, AT3G54200, AT3G54680, AT3G54790, AT3G54802, AT3G54830, AT3G54940, AT3G54980, AT3G55140, AT3G55180, AT3G55230, AT3G55390, AT3G55420, AT3G55540, AT3G55550, AT3G55600, AT3G55640, AT3G55646, AT3G55670, AT3G55672, AT3G55700,
AT3G55710, AT3G55720, AT3G55780, AT3G55840, AT3G56080, AT3G56130, AT3G56140, AT3G56270, AT3G56275, AT3G56310, AT3G56420, AT3G56510, AT3G56520, AT3G56600, AT3G56720, AT3G56750, AT3G56760, AT3G56880, AT3G57000, AT3G57020, AT3G57120, AT3G57310, AT3G57320, AT3G57420, AT3G57450,
AT3G57470, AT3G57540, AT3G57600, AT3G57620, AT3G57680, AT3G57720, AT3G57780, AT3G57840, AT3G57850, AT3G57854, AT3G57880, AT3G57890, AT3G57970, AT3G58060, AT3G58080, AT3G58110, AT3G58193, AT3G58250, AT3G58320, AT3G58330, AT3G58370, AT3G58450, AT3G58570, AT3G58700, AT3G58760,
AT3G58770, AT3G58800, AT3G58830, AT3G58920, AT3G58930, AT3G59020, AT3G59052, AT3G59068, AT3G59070, AT3G59130, AT3G59210, AT3G59240, AT3G59270, AT3G59300, AT3G59310, AT3G59440, AT3G59455, AT3G59470, AT3G59480, AT3G59500, AT3G59510, AT3G59630, AT3G59660, AT3G59680, AT3G59740,
AT3G59765, AT3G59860, AT3G59870, AT3G59923, AT3G60050, AT3G60060, AT3G60090, AT3G60110, AT3G60150, AT3G60180, AT3G60200, AT3G60260, AT3G60270, AT3G60320, AT3G60340, AT3G60420, AT3G60450, AT3G60560, AT3G60580, AT3G60590, AT3G60610, AT3G60670, AT3G60760, AT3G60770, AT3G60780,
AT3G60810, AT3G60920, AT3G60961, AT3G60980, AT3G61118, AT3G61160, AT3G61260, AT3G61270, AT3G61300, AT3G61320, AT3G61360, AT3G61389, AT3G61540, AT3G61560, AT3G61660, AT3G61670, AT3G61678, AT3G61690, AT3G61700, AT3G61723, AT3G61770, AT3G61810, AT3G61820, AT3G61827, AT3G61840,
AT3G61870, AT3G61930, AT3G62000, AT3G62040, AT3G62070, AT3G62097, AT3G62160, AT3G62180, AT3G62260, AT3G62280, AT3G62330, AT3G62350, AT3G62370, AT3G62380, AT3G62520, AT3G62570, AT3G62630, AT3G62650, AT3G62710, AT3G62780, AT3G62790, AT3G62850, AT3G62900, AT3G63320, AT3G63390,
AT4G00130, AT4G00305, AT4G00342, AT4G00350, AT4G00413, AT4G00420, AT4G00560, AT4G00580, AT4G00610, AT4G00695, AT4G00780, AT4G00890, AT4G00955, AT4G01000, AT4G01110, AT4G01140, AT4G01230, AT4G01280, AT4G01290, AT4G01400, AT4G01455, AT4G01460, AT4G01490, AT4G01530, AT4G01575,
AT4G01700, AT4G01730, AT4G01810, AT4G01860, AT4G01870, AT4G01897, AT4G01915, AT4G01920, AT4G01925, AT4G01935, AT4G01975, AT4G02005, AT4G02010, AT4G02030, AT4G02090, AT4G02170, AT4G02310, AT4G02405, AT4G02410, AT4G02489, AT4G02655, AT4G02733, AT4G02740, AT4G02750, AT4G02830,
AT4G02840, AT4G02850, AT4G02910, AT4G02920, AT4G03010, AT4G03113, AT4G03150, AT4G03230, AT4G03260, AT4G03370, AT4G03376, AT4G03405, AT4G03420, AT4G03450, AT4G03470, AT4G03480, AT4G03720, AT4G03816, AT4G03820, AT4G03827, AT4G03870, AT4G03965, AT4G04000, AT4G04050, AT4G04070,
AT4G04077, AT4G04200, AT4G04340, AT4G04392, AT4G04393, AT4G04426, AT4G04480, AT4G04601, AT4G04630, AT4G04632, AT4G04693, AT4G04760, AT4G04880, AT4G04960, AT4G04980, AT4G04990, AT4G05018, AT4G05040, AT4G05076, AT4G05090, AT4G05136, AT4G05150, AT4G05160, AT4G05220, AT4G05230,
AT4G05280, AT4G05310, AT4G05350, AT4G05430, AT4G05460, AT4G05475, AT4G05540, AT4G05556, AT4G05585, AT4G05590, AT4G05595, AT4G06502, AT4G06598, AT4G06613, AT4G06614, AT4G06627, AT4G06676, AT4G06701, AT4G06744, AT4G06750, AT4G07408, AT4G07415, AT4G07430, AT4G07460, AT4G07480,
AT4G07605, AT4G07670, AT4G07675, AT4G07693, AT4G07790, AT4G07856, AT4G07940, AT4G07970, AT4G08028, AT4G08134, AT4G08145, AT4G08151, AT4G08210, AT4G08264, AT4G08351, AT4G08370, AT4G08410, AT4G08450, AT4G08460, AT4G08510, AT4G08530, AT4G08540, AT4G08555, AT4G08570, AT4G08692,
AT4G08695, AT4G08720, AT4G08780, AT4G08850, AT4G08895, AT4G08967, AT4G09040, AT4G09060, AT4G09090, AT4G09130, AT4G09316, AT4G09432, AT4G09450, AT4G09580, AT4G09630, AT4G09670, AT4G09760, AT4G09810, AT4G09830, AT4G09850, AT4G09880, AT4G09890, AT4G09930, AT4G10010, AT4G10050,
AT4G10140, AT4G10150, AT4G10160, AT4G10220, AT4G10360, AT4G10370, AT4G10410, AT4G10420, AT4G10430, AT4G10500, AT4G10507, AT4G10520, AT4G10580, AT4G10603, AT4G10630, AT4G10695, AT4G10700, AT4G10730, AT4G10845, AT4G10860, AT4G10895, AT4G10910, AT4G10925, AT4G10930, AT4G10950,
AT4G10955, AT4G11000, AT4G11040, AT4G11100, AT4G11175, AT4G11290, AT4G11300, AT4G11310, AT4G11340, AT4G11350, AT4G11355, AT4G11393, AT4G11500, AT4G11550, AT4G11610, AT4G11642, AT4G11730, AT4G11745, AT4G11810, AT4G11860, AT4G11870, AT4G11910, AT4G11940, AT4G12000, AT4G12090,
AT4G12115, AT4G12130, AT4G12135, AT4G12140, AT4G12230, AT4G12270, AT4G12280, AT4G12410, AT4G12432, AT4G12450, AT4G12490, AT4G12500, AT4G12690, AT4G12840, AT4G12870, AT4G12917, AT4G12930, AT4G12940, AT4G12980, AT4G13000, AT4G13010, AT4G13030, AT4G13040, AT4G13100, AT4G13120,
AT4G13150, AT4G13190, AT4G13220, AT4G13230, AT4G13245, AT4G13263, AT4G13330, AT4G13442, AT4G13450, AT4G13470, AT4G13495, AT4G13580, AT4G13600, AT4G13611, AT4G13710, AT4G13760, AT4G13780, AT4G13790, AT4G13840, AT4G13885, AT4G13960, AT4G14020, AT4G14090, AT4G14096, AT4G14149,
AT4G14165, AT4G14190, AT4G14200, AT4G14240, AT4G14250, AT4G14270, AT4G14272, AT4G14290, AT4G14300, AT4G14315, AT4G14342, AT4G14360, AT4G14385, AT4G14420, AT4G14600, AT4G14730, AT4G14746, AT4G14780, AT4G14805, AT4G14810, AT4G14920, AT4G14970, AT4G14980, AT4G14990, AT4G15040,
AT4G15061, AT4G15240, AT4G15242, AT4G15270, AT4G15430, AT4G15450, AT4G15520, AT4G15660, AT4G15700, AT4G15710, AT4G15740, AT4G15765, AT4G15830, AT4G15840, AT4G15953, AT4G15980, AT4G16040, AT4G16140, AT4G16141, AT4G16146, AT4G16220, AT4G16230, AT4G16240, AT4G16360, AT4G16475,
AT4G16490, AT4G16580, AT4G16610, AT4G16630, AT4G16640, AT4G16650, AT4G16670, AT4G16720, AT4G16748, AT4G16750, AT4G16765, AT4G16770, AT4G16790, AT4G16810, AT4G16830, AT4G16850, AT4G16960, AT4G17020, AT4G17085, AT4G17100, AT4G17140, AT4G17150, AT4G17240, AT4G17280, AT4G17350,
AT4G17440, AT4G17470, AT4G17483, AT4G17505, AT4G17780, AT4G17908, AT4G17910, AT4G17914, AT4G17940, AT4G17990, AT4G17998, AT4G18060, AT4G18180, AT4G18282, AT4G18320, AT4G18335, AT4G18340, AT4G18380, AT4G18400, AT4G18425, AT4G18440, AT4G18450, AT4G18465, AT4G18490, AT4G18630,
AT4G18650, AT4G18670, AT4G18690, AT4G18810, AT4G18820, AT4G18850, AT4G18920, AT4G18940, AT4G18970, AT4G19191, AT4G19250, AT4G19270, AT4G19370, AT4G19380, AT4G19400, AT4G19420, AT4G19430, AT4G19452, AT4G19510, AT4G19590, AT4G19645, AT4G19730, AT4G19740, AT4G19820, AT4G19860,
AT4G19920, AT4G19925, AT4G19930, AT4G19970, AT4G19980, AT4G20040, AT4G20080, AT4G20115, AT4G20250, AT4G20300, AT4G20320, AT4G20350, AT4G20390, AT4G20450, AT4G20760, AT4G20790, AT4G20810, AT4G20830, AT4G20840, AT4G20880, AT4G21323, AT4G21360, AT4G21445, AT4G21500, AT4G21580,
AT4G21605, AT4G21630, AT4G21660, AT4G21700, AT4G21745, AT4G21770, AT4G21902, AT4G21903, AT4G21910, AT4G21930, AT4G22066, AT4G22120, AT4G22214, AT4G22235, AT4G22240, AT4G22250, AT4G22265, AT4G22290, AT4G22320, AT4G22370, AT4G22380, AT4G22390, AT4G22440, AT4G22485, AT4G22490,
AT4G22545, AT4G22580, AT4G22592, AT4G22630, AT4G22635, AT4G22650, AT4G22666, AT4G22720, AT4G22754, AT4G22760, AT4G22770, AT4G22790, AT4G22940, AT4G22980, AT4G23000, AT4G23120, AT4G23205, AT4G23215, AT4G23350, AT4G23440, AT4G23493, AT4G23500, AT4G23515, AT4G23520, AT4G23540,
AT4G23580, AT4G23610, AT4G23620, AT4G23635, AT4G23680, AT4G23720, AT4G23730, AT4G23740, AT4G23760, AT4G23820, AT4G23870, AT4G23885, AT4G23950, AT4G23960, AT4G24025, AT4G24050, AT4G24070, AT4G24265, AT4G24370, AT4G24410, AT4G24700, AT4G24710, AT4G24780, AT4G24830, AT4G24880,
AT4G24970, AT4G25020, AT4G25030, AT4G25090, AT4G25170, AT4G25370, AT4G25620, AT4G25635, AT4G25980, AT4G26055, AT4G26410, AT4G26485, AT4G26490, AT4G26580, AT4G26670, AT4G26675, AT4G26730, AT4G26790, AT4G26830, AT4G26920, AT4G26980, AT4G27020, AT4G27250, AT4G27270, AT4G27290,
AT4G27340, AT4G27570, AT4G27597, AT4G27652, AT4G27700, AT4G27720, AT4G27740, AT4G27790, AT4G27870, AT4G28000, AT4G28005, AT4G28020, AT4G28080, AT4G28230, AT4G28260, AT4G28330, AT4G28370, AT4G28405, AT4G28450, AT4G28460, AT4G28652, AT4G28670, AT4G28690, AT4G28740, AT4G28770,
AT4G28780, AT4G28830, AT4G28990, AT4G29000, AT4G29030, AT4G29033, AT4G29110, AT4G29240, AT4G29250, AT4G29260, AT4G29270, AT4G29390, AT4G29440, AT4G29548, AT4G29560, AT4G29650, AT4G29690, AT4G29700, AT4G29780, AT4G29890, AT4G29920, AT4G29950, AT4G29970, AT4G30010, AT4G30090,
AT4G30097, AT4G30170, AT4G30240, AT4G30310, AT4G30330, AT4G30350, AT4G30380, AT4G30400, AT4G30460, AT4G30470, AT4G30490, AT4G30540, AT4G30600, AT4G30620, AT4G30790, AT4G30900, AT4G30990, AT4G31080, AT4G31110, AT4G31115, AT4G31130, AT4G31140, AT4G31250, AT4G31340, AT4G31360,
AT4G31480, AT4G31510, AT4G31570, AT4G31630, AT4G31650, AT4G31660, AT4G31690, AT4G31740, AT4G31810, AT4G31875, AT4G31880, AT4G31960, AT4G31985, AT4G32030, AT4G32050, AT4G32060, AT4G32340, AT4G32370, AT4G32475, AT4G32480, AT4G32530, AT4G32605, AT4G32670, AT4G32760, AT4G32800,
AT4G32870, AT4G32930, AT4G32950, AT4G33080, AT4G33120, AT4G33130, AT4G33145, AT4G33160, AT4G33180, AT4G33420, AT4G33500, AT4G33760, AT4G33780, AT4G33820, AT4G33840, AT4G33870, AT4G33945, AT4G33960, AT4G33970, AT4G34035, AT4G34065, AT4G34090, AT4G34140, AT4G34290, AT4G34380,
AT4G34400, AT4G34412, AT4G34560, AT4G34588, AT4G34660, AT4G34730, AT4G34750, AT4G34760, AT4G34770, AT4G34800, AT4G34920, AT4G34975, AT4G35030, AT4G35070, AT4G35080, AT4G35110, AT4G35130, AT4G35270, AT4G35295, AT4G35320, AT4G35430, AT4G35510, AT4G35610, AT4G35680, AT4G35720,
AT4G35730, AT4G35750, AT4G36000, AT4G36050, AT4G36150, AT4G36180, AT4G36245, AT4G36370, AT4G36500, AT4G36530, AT4G36580, AT4G36600, AT4G36610, AT4G36750, AT4G36790, AT4G36791, AT4G36945, AT4G36960, AT4G36970, AT4G37022, AT4G37170, AT4G37175, AT4G37210, AT4G37220, AT4G37250,
AT4G37420, AT4G37480, AT4G37608, AT4G37880, AT4G37895, AT4G37900, AT4G37950, AT4G38030, AT4G38050, AT4G38070, AT4G38080, AT4G38120, AT4G38300, AT4G38650, AT4G38660, AT4G38670, AT4G38690, AT4G38760, AT4G38860, AT4G38940, AT4G38980, AT4G39110, AT4G39150, AT4G39160, AT4G39420,
AT4G39520, AT4G39600, AT4G39700, AT4G39780, AT4G39795, AT4G39810, AT4G39860, AT4G39952, AT4G39970, AT4G40042, AT4G40070, AT4G40085, AT5G01075, AT5G01120, AT5G01130, AT5G01160, AT5G01200, AT5G01210, AT5G01215, AT5G01230, AT5G01250, AT5G01260, AT5G01300, AT5G01320, AT5G01365,
AT5G01380, AT5G01390, AT5G01430, AT5G01470, AT5G01670, AT5G01700, AT5G01710, AT5G01712, AT5G01750, AT5G01760, AT5G01780, AT5G01849, AT5G01850, AT5G01890, AT5G01940, AT5G02021, AT5G02070, AT5G02140, AT5G02170, AT5G02180, AT5G02230, AT5G02330, AT5G02420, AT5G02460, AT5G02520,
AT5G02550, AT5G02570, AT5G02590, AT5G02690, AT5G02920, AT5G02980, AT5G03010, AT5G03100, AT5G03120, AT5G03130, AT5G03140, AT5G03230, AT5G03330, AT5G03350, AT5G03370, AT5G03377, AT5G03380, AT5G03420, AT5G03435, AT5G03495, AT5G03500, AT5G03580, AT5G03590, AT5G03610, AT5G03620,
AT5G03660, AT5G03710, AT5G03795, AT5G03810, AT5G03820, AT5G03830, AT5G03880, AT5G03900, AT5G03920, AT5G03930, AT5G04000, AT5G04045, AT5G04060, AT5G04090, AT5G04160, AT5G04170, AT5G04320, AT5G04440, AT5G04480, AT5G04610, AT5G04690, AT5G04830, AT5G04860, AT5G04920, AT5G04970,
AT5G05050, AT5G05130, AT5G05140, AT5G05230, AT5G05240, AT5G05310, AT5G05598, AT5G05657, AT5G05840, AT5G05965, AT5G06040, AT5G06043, AT5G06110, AT5G06270, AT5G06278, AT5G06540, AT5G06550, AT5G06570, AT5G06660, AT5G06670, AT5G06730, AT5G06790, AT5G06980, AT5G06990, AT5G07020,
AT5G07030, AT5G07080, AT5G07160, AT5G07170, AT5G07310, AT5G07322, AT5G07475, AT5G07490, AT5G07570, AT5G07571, AT5G07640, AT5G07650, AT5G07670, AT5G07685, AT5G07710, AT5G07770, AT5G07860, AT5G07870, AT5G07980, AT5G08010, AT5G08050, AT5G08060, AT5G08075, AT5G08250, AT5G08270,
AT5G08300, AT5G08400, AT5G08430, AT5G08440, AT5G08480, AT5G08600, AT5G08695, AT5G09290, AT5G09310, AT5G09560, AT5G09630, AT5G09720, AT5G09760, AT5G09795, AT5G09800, AT5G09840, AT5G09876, AT5G09880, AT5G10020, AT5G10110, AT5G10130, AT5G10150, AT5G10160, AT5G10235, AT5G10310,
AT5G10320, AT5G10390, AT5G10400, AT5G10460, AT5G10525, AT5G10560, AT5G10650, AT5G10680, AT5G10760, AT5G10770, AT5G10980, AT5G10990, AT5G11000, AT5G11010, AT5G11027, AT5G11310, AT5G11340, AT5G11430, AT5G11580, AT5G11600, AT5G11620, AT5G11650, AT5G11750, AT5G11780, AT5G11820,
AT5G11830, AT5G11880, AT5G11930, AT5G11940, AT5G11970, AT5G12060, AT5G12070, AT5G12120, AT5G12270, AT5G12280, AT5G12323, AT5G12340, AT5G12410, AT5G12420, AT5G12450, AT5G12470, AT5G12880, AT5G12910, AT5G12950, AT5G12980, AT5G13070, AT5G13100, AT5G13181, AT5G13240, AT5G13380,
AT5G13548, AT5G13610, AT5G13655, AT5G13810, AT5G13890, AT5G13920, AT5G14020, AT5G14130, AT5G14330, AT5G14450, AT5G14470, AT5G14530, AT5G14560, AT5G14602, AT5G14650, AT5G14690, AT5G14720, AT5G14730, AT5G14840, AT5G14890, AT5G14920, AT5G14940, AT5G15060, AT5G15120, AT5G15140,
AT5G15240, AT5G15300, AT5G15420, AT5G15430, AT5G15480, AT5G15610, AT5G15740, AT5G15880, AT5G15940, AT5G16090, AT5G16100, AT5G16160, AT5G16200, AT5G16220, AT5G16250, AT5G16340, AT5G16360, AT5G16460, AT5G16567, AT5G16590, AT5G16640, AT5G16700, AT5G16720, AT5G16740, AT5G16800,
AT5G16960, AT5G16980, AT5G17010, AT5G17090, AT5G17100, AT5G17140, AT5G17250, AT5G17270, AT5G17350, AT5G17360, AT5G17380, AT5G17390, AT5G17440, AT5G17460, AT5G17500, AT5G17560, AT5G17570, AT5G17590, AT5G17610, AT5G17650, AT5G17680, AT5G17760, AT5G17795, AT5G17820, AT5G17847,
AT5G17900, AT5G18037, AT5G18130, AT5G18320, AT5G18360, AT5G18370, AT5G18420, AT5G18430, AT5G18450, AT5G18500, AT5G18590, AT5G18610, AT5G18730, AT5G18755, AT5G18770, AT5G18840, AT5G18920, AT5G18940, AT5G19060, AT5G19090, AT5G19095, AT5G19100, AT5G19120, AT5G19165, AT5G19172,
AT5G19221, AT5G19230, AT5G19240, AT5G19250, AT5G19290, AT5G19590, AT5G19640, AT5G19930, AT5G19970, AT5G20030, AT5G20370, AT5G20670, AT5G20790, AT5G20860, AT5G20870, AT5G20950, AT5G21020, AT5G21070, AT5G21110, AT5G21130, AT5G21535, AT5G21940, AT5G22050, AT5G22080, AT5G22170,
AT5G22180, AT5G22190, AT5G22200, AT5G22310, AT5G22315, AT5G22390, AT5G22450, AT5G22470, AT5G22480, AT5G22550, AT5G22555, AT5G22560, AT5G22580, AT5G22610, AT5G22670, AT5G22730, AT5G22820, AT5G22930, AT5G23027, AT5G23100, AT5G23110, AT5G23160, AT5G23170, AT5G23212, AT5G23235,
AT5G23350, AT5G23360, AT5G23370, AT5G23390, AT5G23510, AT5G23590, AT5G23600, AT5G23690, AT5G23700, AT5G23760, AT5G23850, AT5G23870, AT5G23900, AT5G23903, AT5G23930, AT5G24050, AT5G24080, AT5G24100, AT5G24130, AT5G24170, AT5G24210, AT5G24250, AT5G24313, AT5G24318, AT5G24320,
AT5G24350, AT5G24352, AT5G24370, AT5G24460, AT5G24490, AT5G24580, AT5G24593, AT5G24600, AT5G24610, AT5G24620, AT5G24735, AT5G24760, AT5G24870, AT5G24890, AT5G24990, AT5G25010, AT5G25020, AT5G25070, AT5G25170, AT5G25200, AT5G25210, AT5G25230, AT5G25240, AT5G25270, AT5G25280,
AT5G25300, AT5G25310, AT5G25340, AT5G25410, AT5G25430, AT5G25451, AT5G25510, AT5G25550, AT5G25750, AT5G25757, AT5G25790, AT5G25800, AT5G25820, AT5G25930, AT5G25960, AT5G26060, AT5G26070, AT5G26080, AT5G26090, AT5G26100, AT5G26114, AT5G26280, AT5G26286, AT5G26290, AT5G26300,
AT5G26330, AT5G26350, AT5G26582, AT5G26600, AT5G26617, AT5G26620, AT5G26630, AT5G26670, AT5G26690, AT5G26710, AT5G26810, AT5G26840, AT5G27010, AT5G27020, AT5G27095, AT5G27290, AT5G27330, AT5G27370, AT5G27395, AT5G27440, AT5G27550, AT5G27603, AT5G27606, AT5G27690, AT5G27700,
AT5G27705, AT5G27715, AT5G27760, AT5G27770, AT5G27800, AT5G27880, AT5G27885, AT5G27889, AT5G27950, AT5G27970, AT5G27990, AT5G28040, AT5G28050, AT5G28140, AT5G28141, AT5G28145, AT5G28150, AT5G28170, AT5G28190, AT5G28200, AT5G28235, AT5G28237, AT5G28250, AT5G28280, AT5G28287,
AT5G28295, AT5G28310, AT5G28400, AT5G28465, AT5G28469, AT5G28470, AT5G28497, AT5G28500, AT5G28515, AT5G28524, AT5G28570, AT5G28637, AT5G28642, AT5G28655, AT5G28673, AT5G28675, AT5G28700, AT5G28712, AT5G28720, AT5G28773, AT5G28776, AT5G28880, AT5G28894, AT5G28897, AT5G28910,
AT5G28930, AT5G28996, AT5G29015, AT5G29975, AT5G30060, AT5G30495, AT5G31804, AT5G32072, AT5G32450, AT5G32460, AT5G32563, AT5G32613, AT5G32621, AT5G32628, AT5G33175, AT5G33250, AT5G33270, AT5G33382, AT5G33402, AT5G33410, AT5G33436, AT5G34780, AT5G34829, AT5G34852, AT5G34930,
AT5G35050, AT5G35076, AT5G35140, AT5G35180, AT5G35200, AT5G35332, AT5G35339, AT5G35341, AT5G35370, AT5G35400, AT5G35405, AT5G35413, AT5G35480, AT5G35555, AT5G35570, AT5G35605, AT5G35608, AT5G35660, AT5G35690, AT5G35730, AT5G35735, AT5G35756, AT5G35800, AT5G35880, AT5G35914,
AT5G35930, AT5G35950, AT5G35995, AT5G36100, AT5G36160, AT5G36185, AT5G36210, AT5G36226, AT5G36240, AT5G36280, AT5G36300, AT5G36903, AT5G36904, AT5G36920, AT5G36930, AT5G37000, AT5G37010, AT5G37017, AT5G37130, AT5G37160, AT5G37170, AT5G37200, AT5G37210, AT5G37240, AT5G37250,
AT5G37290, AT5G37310, AT5G37320, AT5G37330, AT5G37340, AT5G37360, AT5G37380, AT5G37383, AT5G37410, AT5G37420, AT5G37445, AT5G37460, AT5G37470, AT5G37480, AT5G37490, AT5G37530, AT5G37690, AT5G37710, AT5G37760, AT5G37795, AT5G37840, AT5G37860, AT5G37870, AT5G37910, AT5G37920,
AT5G37940, AT5G38000, AT5G38010, AT5G38040, AT5G38100, AT5G38212, AT5G38240, AT5G38270, AT5G38275, AT5G38340, AT5G38378, AT5G38393, AT5G38396, AT5G38460, AT5G38500, AT5G38610, AT5G38700, AT5G38710, AT5G38750, AT5G38760, AT5G38910, AT5G38975, AT5G39000, AT5G39020, AT5G39030,
AT5G39200, AT5G39220, AT5G39230, AT5G39330, AT5G39390, AT5G39410, AT5G39430, AT5G39471, AT5G39493, AT5G39532, AT5G39560, AT5G39600, AT5G39730, AT5G39850, AT5G39861, AT5G39910, AT5G40020, AT5G40150, AT5G40190, AT5G40250, AT5G40405, AT5G40450, AT5G40460, AT5G40470, AT5G40500,
AT5G40605, AT5G40630, AT5G40640, AT5G40645, AT5G40690, AT5G40710, AT5G40790, AT5G40800, AT5G41109, AT5G41110, AT5G41120, AT5G41140, AT5G41170, AT5G41180, AT5G41320, AT5G41330, AT5G41380, AT5G41420, AT5G41430, AT5G41460, AT5G41491, AT5G41580, AT5G41612, AT5G41630, AT5G41690,
AT5G41710, AT5G41730, AT5G41740, AT5G41761, AT5G41835, AT5G41860, AT5G41890, AT5G41920, AT5G41950, AT5G42010, AT5G42050, AT5G42210, AT5G42220, AT5G42232, AT5G42310, AT5G42320, AT5G42360, AT5G42370, AT5G42450, AT5G42470, AT5G42510, AT5G42570, AT5G42591, AT5G42655, AT5G42660,
AT5G42670, AT5G42690, AT5G42720, AT5G42770, AT5G42825, AT5G42830, AT5G42840, AT5G42860, AT5G42910, AT5G42950, AT5G43020, AT5G43035, AT5G43100, AT5G43120, AT5G43175, AT5G43180, AT5G43190, AT5G43310, AT5G43440, AT5G43520, AT5G43530, AT5G43535, AT5G43660, AT5G43695, AT5G43710,
AT5G43745, AT5G43822, AT5G44020, AT5G44040, AT5G44050, AT5G44060, AT5G44300, AT5G44320, AT5G44330, AT5G44350, AT5G44360, AT5G44410, AT5G44440, AT5G44490, AT5G44500, AT5G44540, AT5G44565, AT5G44572, AT5G44575, AT5G44590, AT5G44680, AT5G44770, AT5G44820, AT5G44860, AT5G44900
